Organism: Macaca mulatta
Source: Gene Ontology annotations
Aspect: molecular function
Evidence codes: IEA electronic annotation

Genes annotated directly (1):
- SLC5A1 (solute carrier family 5 member 1): enables, IEA

GO term: galactose:sodium symporter activity
Enables the transfer of a solute or solutes from one side of a membrane to the other according to the reaction: galactose(out) + Na+(out) = glucose(in) + Na+(in).
Identifier: GO:0015371
Parent terms: is a galactose transmembrane transporter activity; is a carbohydrate:monoatomic cation symporter activity; is a solute:sodium symporter activity
